Organism: Rattus norvegicus
Source: miEAA, GO Annotations indirect mature

microRNAs (6):
rno-miR-138-5p, rno-miR-140-5p, rno-miR-200a-3p, rno-miR-34a-5p, rno-miR-93-5p, rno-miR-9a-5p

microRNA set: protein-propionyllysine depropionylase activity (GO:0106231)
